ZSCAN25 (zinc finger and SCAN domain containing 25)
Homo sapiens, ChEA3 tissue library, adipose

Content: genes co-expressed with the factor in samples of this tissue

Co-expressed genes (300):
ZNF264, NRDE2, ALMS1, ZFYVE26, CLASP1, USF3, ASH1L, KDM5A, QTRT2, ZNF236, NF1, CPLANE1, ZNF587, HECTD4, KMT2A, ZNF814, VPS13B, MPV17L, RP11-274B21.1, KMT2C, GIGYF2, VPS13D, CLEC16A, SMCR8, SRD5A1,
ZNF623, PCBD2, CCDC30, SLC60A2, PLEKHM3, ICE1, AVL9, ALG11, FBXL20, CDK12, CYB5R5, ZNF609, BTBD7, KANSL1, PRDM5, BDP1, HELZ, DDHD1, BCAS3, CHD6, ZNF292, TSEN2, ZNF587B, MCM9, ERVW-1,
TUT4, TCF20, ZNF347, AGO3, ZNF407, SYNRG, MYCBP2, TCAF2, MDM4, SPG11, MTPAP, KIF1B, ARSG, HERC1, DPY19L2P2, ABI2, CBX5, EP300, RBM28, FBXL2, MBD5, MCPH1, TTC34, ERC1, TMED8,
RP11-188C12.2, NFX1, RDH16, DIP2B, SPDYE16, PRDM15, MTRFR, DENND2C, PEAK1, CEP350, SMAD2, PCNT, ZNF782, QSER1, ZNF471, RP1-76C18.1, PEX26, FAM193A, EYS, ERCC6L2, CHP2, TAF8, KIAA0825, MED13L, PCDHB13,
RRP8, GOSR1, DNHD1, BRD10, DHX8, MAML2, OTULIN, SHPRH, NBPF9, ZNF549, SPEN, C4BPB, SLFN12L, PCDHGA8, SIN3A, CAPS2, RP11-124L9.2, XRCC2, ZNF611, CLASP2, LPP, AC008072.1, TCEANC2, ZNF621, LRIG2,
POTEC, CCDC169, RBSN, LIG3, ZNF555, ZNF81, GADL1, CNOT4, MED13, SZT2, MYLK3, CHD9, ACSM2A, SLC22A25, BRAF, TNFRSF9, RP11-536C10.3, CFAP251, SMG1, POFUT3, RP11-9J18.1, AAK1, TYW5, NOPCHAP1, TRAF6,
ZNF619, AKR1B15, INVS, ZNF394, ZNF429, UTRN, PLEKHA5, NPAT, KDM3B, MDN1, RP11-484L7.2, TPH2, PAXIP1, ADAM32, ZNF670-ZNF695, ZSCAN30, RP11-386I23.1, PHF3, RP11-646I6.3, ZNF708, ZZEF1, SFT2D2, EFHC1, RNF213, TIGD1,
FBXO15, CDC42BPA, SETX, ZNF91, ZNF667, SCAI, ARHGEF9, ZNF141, PDE6A, BIRC6, GFOD2, BCAS4, RP11-15J10.8, ZNF660, ZBED6, MTAP, NOTCH2NLA, MAP3K13, ATP10B, ZBTB37, FAM227A, UVSSA, ZNF714, ZNF470, HUWE1,
CYP20A1, ANKRD36B, GABPB2, EP400P1, BAZ2B, BLTP1, KAT6B, GALR1, RP11-454F8.2, CFLAR, MLH3, CTD-2554C21.2, UBR4, BORCS5, IRGQ, POTEI, SECISBP2, APLF, TREH, IGFL4, TULP4, FGF13, ATF7IP, GLB1L3, C12orf60,
WDFY3, KIAA0586, CNKSR3, FMO5, ZNF713, CCDC122, ORAI2, THAP6, RP11-648O15.1, PCM1, CTCFL, LARP4B, SEC24B, PRDM7, DRC8, TOGARAM1, KCNV1, KDM4C, FCRL5, MAPKAPK5, INO80C, ZNF8, PATE4, ZNF7, GOLGB1,
WNK1, UGT1A1, TMEM236, KCNB1, ATAD2B, B4GALNT2, UBR5, TRRAP, ZNF142, XRN1, ATG2B, CFL1P1, BPTF, GPATCH2L, CYB5R4, MAGI2, C2orf81, AKNA, TET1, DNAJC16, REL, RPAP2, HERC2, ZNF562, TOR1AIP2,
LRRC57, EPPIN, CFAP69, BTBD18, PRR3, ASXL2, FAM106A, SPINK9, ZNF737, ZNF417, PTPN14, EFCAB6, HIVEP1, TEX10, ZNF440, HIPK2, KIAA2012, AKAP9, CREBBP, SSBP2, RLIMP1, C2CD3, ZNF808, MTOR, PCNX1
